facial paralysis
Mus musculus, Alliance of Genome Resources disease annotations

Severe or complete loss of facial muscle motor function. This condition may result from central or peripheral lesions. Damage to CNS motor pathways from the cerebral cortex to the facial nuclei in the pons leads to facial weakness that generally spares the forehead muscles. FACIAL NERVE DISEASES generally results in generalized hemifacial weakness. NEUROMUSCULAR JUNCTION DISEASES and MUSCULAR DISEASES may also cause facial paralysis or paresis.

Identifier: DOID:13934
Synonyms: central facial paralyses; Central Facial Paralysis; facial palsies; Facial Palsy; Facial Paralyses, Peripheral; Facial Paresis
Parent terms: is a facial nerve disease; is a Paralysis
Child terms with annotated genes: congenital facial palsy with ptosis and velopharyngeal dysfunction (1); Bell's palsy (1)
Evidence codes: IEA electronic annotation

Associated genes (8):
- Tubb1 (tubulin, beta 1 class VI): implicated via orthology, IEA based on TUB2 (Sce)
- Tubb2a (tubulin, beta 2A class IIA): implicated via orthology, IEA based on TUB2 (Sce)
- Tubb2b (tubulin, beta 2B class IIB): implicated via orthology, IEA based on TUB2 (Sce)
- Tubb3 (tubulin, beta 3 class III): implicated via orthology, IEA based on TUB2 (Sce)
- Tubb4a (tubulin, beta 4A class IVA): implicated via orthology, IEA based on TUB2 (Sce)
- Tubb4b (tubulin, beta 4B class IVB): implicated via orthology, IEA based on TUB2 (Sce)
- Tubb5 (tubulin, beta 5 class I): implicated via orthology, IEA based on TUB2 (Sce)
- Tubb6 (tubulin, beta 6 class V): implicated via orthology, IEA based on TUB2 (Sce)

Further genes annotated to more specific terms (1):
Ppia
